# Danon disease

Organism: Rattus norvegicus
Source: Alliance of Genome Resources disease annotations
Evidence codes: IEA electronic annotation; IMP mutant phenotype

A lysosomal storage disease that is characterized by cardiomyopathy, skeletal myopathy and intellectual disability and has material basis in mutations in the LAMP2 gene.

Associated genes (1):
- Lamp2 (lysosome associated membrane protein 2): implicated, IMP PMID:29720683; IMP (Lamp2<em1>) PMID:29720683 | implicated via orthology, IEA based on LAMP2 (Hsa), Lamp2 (Mmu)

Identifier: DOID:0050437
Synonyms: Antopol disease; glycogen storage cardiomyopathies; glycogen storage cardiomyopathy; glycogen storage disease IIB; Glycogen Storage Disease Limited to the Heart; glycogen storage disease type 2B
Parent terms: is a cardiomyopathy; is a X-linked dominant disease; is a glycogen storage disease; is a lysosomal storage disease; is a X-Linked Intellectual Developmental Disorders
